GO term: eisosome filament
Species: Candida parapsilosis CDC317
Database: Gene Ontology annotations
Description: A filamentous cortical structure formed, in S. pombe, by the eisosome component Pil1.
Identifier: GO:0036286
Synonyms: linear eisosome
Parent terms: is a protein-containing complex; part of cortical cytoskeleton; part of eisosome
Aspect: cellular component
Evidence codes: IEA electronic annotation

Genes annotated directly (1):
- LSP1 (lipid-binding protein): part of, IEA
